ZNF831 (zinc finger protein 831)
Homo sapiens, ChEA3 tissue library, lung

Content: genes co-expressed with the factor in samples of this tissue

Co-expressed genes (300):
ITK IKZF1 CD5 BCL11B RASGRP1 ACAP1 STAT4 PRDM1 CXCR4 PARP8 CD48 ZAP70 SP140 MAP4K1 PIK3IP1 TNFSF8 PTPRC ITGA4 TRAT1 RORA CD28 IL7R GPR171 TOMM20P2 PSTPIP1
IKZF3 NLRC3 SCML4 CLEC2D RASAL3 PTPN22 IPCEF1 CAMK4 INPP5D CNOT6L IL10RA SH2D2A SKAP1 HERPUD2 TSC22D3 LEPROTL1 LIME1 STK4 CD3E CDC14A PTGER4 RNF125 PRKCQ P2RY10 FYN
DEF6 ARHGAP9 ANKRD44 SH2D1A GZMM ZFP36L2 PDCD1 RHOH TMC8 FCMR TRAF3IP3 ARAP2 PPP2R5C NLRC5 AKNA RNF166 GNG2 CD96 EMB ICOS LCK LY9 SEPTIN1 SLA RCAN3
TBC1D10C ZFYVE28 CYFIP2 ITGAL CD6 CD69 EVI2A ARHGAP15 PPP1R16B SAMD3 TRBC2 AC013264.1 LRRC8C CBLB SELPLG P2RY8 NFATC2 MGAT4A ARHGAP45 KIF21B APBB1IP DENND1C APOBEC3H CDC42SE2 CASP8
GVINP1 JAKMIP1 RP11-75L1.2 CD2 DOCK10 IL21R CCL4 GPR174 RCSD1 JAK3 CEP85L PYHIN1 PRKCH KLRK1 LEF1 CORO1A LIMD2 BTG1 SARAF CXCR6 SNX20 TRAC ARID5A STK10 MCOLN2
ARHGAP25 CTLA4 BTN3A1 GAB3 CD37 AOAH SOCS1 PTPRCAP STK17B PDE3B SIT1 RP11-1094M14.8 TRBV20-1 CD8B TRBC1 PIK3R1 IFITM1 CYTIP TBX21 GBP5 PTPN7 ICAM3 FGD3 RGS1 HCST
CD8A GZMH MATK PVRIG THEMIS UBASH3A KLRC4-KLRK1 RASA2 ELF1 ITM2A LCP1 ARHGEF3 RAC2 ARHGAP30 LAX1 KLRC4 PATL2 HCLS1 SASH3 GIMAP7 OXNAD1 SNAI3 PTPN4 LTB NELL2
RGS14 CYLD TAGAP GIMAP4 GPRIN3 ITGB7 DUSP2 MYO1G KCNA3 KLRG1 TENT5C NLRP6 RP11-705C15.2 RASSF1 CRTAM TRGC2 CD84 FCRL3 CCR5 SLAMF1 DOCK2 DENND2D CD247 CD53 SIDT1
ADGRE5 CD3D PIK3R5 PDE4B GZMK RAPGEF6 ISG20 APOBEC3G IL16 GPR65 SLFN12L CORO7 SYTL3 ARRDC5 KLF12 ARL4C RESF1 TIGIT LAG3 NKG7 CCSER2 RASSF5 CCNH GIMAP1-GIMAP5 CRLF3
RP11-23J18.1 GFI1 EVI2B ADGRG5 WIPF1 KLHL28 TNFRSF1B IL12RB2 PPP2R2B SLAMF7 WNT1 CTB-133G6.1 TAP1 FAS PPP3CC ZNF80 ZC3HAV1 AGAP2 FCRL6 TRAV3 EOMES BATF SP100 S1PR4 RP4-583P15.14
DOCK8 KMT2E SMAP2 ABCD2 TRBV7-9 IQGAP2 LSP1 CD200R1 TRGV2 PLCL2 GIMAP1 RP11-693N9.2 PRF1 KLRD1 ARHGDIB RUNX3 PEBP1P3 TRAV8-4 RINL NCR3 CELF2 FNBP1 KCNAB2 PBX4 RBL2
HECA CST7 IL27RA CD3G ARHGEF6 MCUB AL078584.1 MEI1 TRAV17 ELMO1 CXCR3 TRAV26-1 SPATA13 HLA-C ARHGAP4 TRAV8-3 PTGDR IRF4 TRAV2 BTG1P1 IL2RB PPM1M RP11-686D22.10 SP4 SAMSN1
